Organism: Mus musculus
Source: MSigDB 2026.2.Mm, GO biological process

Members (11):
Gns, Gpc1, Gusb, Hgsnat, Hpse, Ids, Idua, Naglu, Sgsh, Sulf1, Sulf2

Gene list: GOBP_HEPARAN_SULFATE_PROTEOGLYCAN_CATABOLIC_PROCESS
heparan sulfate proteoglycan catabolic process
Exact source: GO:0030200
